5'-3' RNA exonuclease activity
Arabidopsis thaliana, Gene Ontology annotations

Catalysis of the sequential cleavage of mononucleotides from a free 5' terminus of an RNA molecule.

Identifier: GO:0004534
Synonyms: 5'-3' exoribonuclease activity
Parent terms: is a 5'-3' exonuclease activity; is a RNA exonuclease activity, producing 5'-phosphomonoesters
Aspect: molecular function
Evidence codes: IBA biological aspect of ancestor; IDA direct assay; IEA electronic annotation; IMP mutant phenotype

Genes annotated directly (6):
- AT2G13840 (Polymerase/histidinol phosphatase-like protein): enables, IBA
- XRN2 (exoribonuclease 2): enables, IDA PMID:11106401; IEA; IBA
- CPSF73-I (cleavage and polyadenylation specificity factor 73-I): enables, IBA
- XRN3 (5'-3' exoribonuclease 3): enables, IDA PMID:11106401; IEA; IBA
- AT4G17620 (glycine-rich protein): enables, IDA PMID:31449356
- XRN4 (exoribonuclease 4): enables, IMP PMID:15528448; IEA; IBA
